CSNK2A3 (casein kinase 2 alpha 3)
Homo sapiens, KEA3, prePPI library

Content: binding partners predicted by PrePPI

Interacting proteins (827):
AAK1, ABI1, ABL1, ABL2, ABTB1, ACAP1, ACAP2, ACBD6, ACVR1, ACVR1C, ACVR2A, ACVRL1, AGAP1, AGAP11, AGAP3, AGAP5, AKT1, AKT2, AKT3, ALK, AMHR2, ANK2, ANKEF1, ANKIB1, ANKLE2,
ANKMY2, ANKRA2, ANKRD10, ANKRD13A, ANKRD13B, ANKRD13C, ANKRD17, ANKRD26, ANKRD27, ANKRD28, ANKRD36, ANKRD36B, ANKRD46, ANKRD49, ANKRD50, ANKRD52, ANKZF1, ARAF, ARFGAP2, ARPC1A, ARPC2, ASAP1, ASB1, ASB3, ASB8,
ASF1A, ASF1B, ATAD2, ATG16L1, ATP6V1B2, ATP8A2, AURKA, AURKC, AXL, BAG3, BAIAP2L1, BARD1, BCOR, BIN3, BMPR1A, BMPR1B, BMPR2, BMS1, BMX, BOP1, BRAF, BRSK2, BRWD1, BRWD3, BTK,
BTRC, CAB39, CAB39L, CABLES1, CABLES2, CAD, CAMK1, CAMK1D, CAMK1G, CAMK2A, CAMK2D, CAMK2G, CAMK4, CAMKK1, CAMKK2, CAMKV, CAMTA2, CASK, CASP8, CCNA2, CCNB1, CCNB2, CCND1, CCND2, CCND3,
CCNE1, CCNE2, CCNF, CCNG1, CCNI, CCNJ, CCNK, CCNT1, CCNT2, CCNY, CCNYL1, CCT8, CD2AP, CDC27, CDC34, CDC40, CDC42, CDC42BPA, CDC42BPB, CDC42BPG, CDC7, CDK1, CDK10, CDK11A, CDK11B,
CDK12, CDK13, CDK16, CDK17, CDK18, CDK19, CDK2, CDK20, CDK3, CDK4, CDK5, CDK5R2, CDK6, CDK7, CDK8, CDK9, CDKL3, CDKL5, CDKN2A, CDKN3, CETN1, CETN2, CHAF1B, CHD1, CHD2,
CHEK1, CHEK2, CHUK, CIAO1, CILK1, CIT, CKS1B, CKS2, CLIP3, CLK1, CLK2, CLK3, CLK4, CLTC, COPA, COPB1, COPB2, COQ8A, COQ8B, CORO1C, CPSF7, CRK, CRKL, CSDE1, CSF1R,
CSK, CSNK1A1, CSNK1A1L, CSNK1D, CSNK1E, CSNK1G1, CSNK1G2, CSNK1G3, CSNK2A1, CSNK2A2, CSNK2A3, CSNK2B, CTNNA1, CTNNB1, CTR9, CUL1, CUL3, CUL4A, CWC22, CWF19L1, DAPK1, DAPK2, DAPP1, DAXX, DBNL,
DCAF1, DCAF10, DCAF13, DCAF7, DCLK1, DCLK2, DCLK3, DDR2, DDX17, DDX18, DDX27, DDX5, DEDD, DEDD2, DEK, DGKZ, DHX16, DHX37, DHX8, DMPK, DNAJA1, DNAJC10, DNMBP, DSTYK, DTL,
DVL1, DVL2, DVL3, DYNC1I2, DYRK1A, DYRK1B, DYRK2, DYRK3, DYRK4, EGFR, EHMT1, EIF2AK1, EIF2AK2, EIF2AK3, EIF2AK4, EIF2S1, EIF2S3, EIF3B, EIF3C, EIF3G, ELAVL1, ELOA, ELOF1, ELP2, EML4,
EML5, EP300, EPHA1, EPHA10, EPHA2, EPHA3, EPHA4, EPHA5, EPHA6, EPHA7, EPHA8, EPHB1, EPHB2, EPHB4, EPHB6, ERBB2, ERBB3, ERBB4, ERN1, ERN2, ETF1, EZR, FBXW11, FEM1A, FEM1B,
FEM1C, FER, FGFR1, FGFR2, FGFR3, FGFR4, FKBP1A, FKBP1B, FKBP4, FNTA, FRK, FUBP1, FYN, FZR1, G3BP1, GABPB1, GABPB2, GAK, GAPDH, GIT2, GLS, GNA11, GNA12, GNA13, GNA14,
GNAI1, GNAI2, GNAI3, GNAO1, GNAQ, GNAS, GNB1, GNB2, GNB3, GNB4, GNB5, GNPNAT1, GOLGA4, GRAP, GRB2, GRK1, GRK2, GRK3, GRK4, GRK5, GRK6, GRK7, GRWD1, GSK3A, GSK3B,
GSPT1, GSPT2, GTF2B, GTPBP4, HDAC1, HDAC2, HDAC3, HECTD1, HIPK1, HIPK2, HIPK3, HIRA, HMGB1, HMGB2, HNRNPA1, HNRNPA2B1, HNRNPM, HSP90AA1, HSP90AB1, HSPA4, HSPA5, IBTK, IGF1R, ILK, ING4,
ING5, INSR, INVS, IRAK1, IRAK2, IRAK3, IRAK4, ITK, ITPR3, JAK1, JAK2, JAK3, KALRN, KARS1, KATNB1, KDR, KIN, KIT, KPNA1, KPNA5, KPNA6, KRIT1, KSR1, LATS1, LATS2,
LIMK1, LIMK2, LIN7C, LLGL2, LMTK1, LMTK2, LMTK3, LRRK1, LRRK2, LYN, MADD, MAK, MAP2K2, MAP2K3, MAP2K4, MAP2K5, MAP2K7, MAP3K1, MAP3K11, MAP3K12, MAP3K13, MAP3K19, MAP3K2, MAP3K20, MAP3K21,
MAP3K3, MAP3K4, MAP3K5, MAP3K6, MAP3K7, MAP3K8, MAP4K1, MAP4K2, MAP4K3, MAP4K4, MAP4K5, MAPK1, MAPK10, MAPK11, MAPK12, MAPK13, MAPK14, MAPK3, MAPK4, MAPK6, MAPK8, MAPK9, MAPKAP1, MAPKAPK2, MAPKAPK3,
MAPKAPK5, MAPRE1, MAPRE3, MARK1, MARK2, MARK3, MARK4, MAST1, MAST2, MAST3, MAST4, MASTL, MATK, MELK, MIB1, MINK1, MKNK1, MKNK2, MLST8, MMS19, MOS, MRPL45, MSN, MTOR, MTPN,
MYLK2, MYLK3, MYLK4, NAA10, NBEA, NCBP2, NCK1, NCK2, NEDD1, NEK1, NEK11, NEK2, NEK3, NEK4, NEK6, NEK9, NFKB1, NIFK, NLK, NME1, NOL10, NONO, NOP2, NOP56, NOTCH1,
NOTCH2, NOTCH3, NPR1, NRARP, NRBP1, NSMAF, NTRK1, NTRK3, NUAK1, NUDCD2, NUDT12, NUP43, OSBPL9, OSTF1, PABPC1, PABPC1L, PABPC3, PABPC4, PAICS, PAK1, PAK2, PAK3, PAK4, PAK5, PAK6,
PALD1, PAN2, PASK, PCBP2, PCF11, PCNA, PDCD11, PDCD6IP, PDGFRA, PDIA3, PDP2, PDPK1, PEA15, PEAK1, PES1, PFKL, PHIP, PHKG1, PHKG2, PIK3R3, PIK3R4, PIM1, PIM2, PIM3, PKM,
PKMYT1, PKN1, PLA2G6, PLCG1, PLEKHA7, PLK1, PLK2, PLK3, PLK4, PLRG1, PLS3, PML, PNCK, POC1A, POLR1B, POLR1C, POLR2A, POLR3K, POMK, PPAN, PPFIA1, PPFIA2, PPFIA3, PPFIA4, PPFIBP2,
PPP1CA, PPP1CB, PPP1CC, PPP1R12A, PPP1R13B, PPP1R16A, PPP2R5C, PPP2R5D, PPP3R1, PPWD1, PRDX1, PRDX2, PRDX3, PRDX4, PRKAA1, PRKAA2, PRKAB1, PRKAB2, PRKACA, PRKACB, PRKACG, PRKAG1, PRKAR1B, PRKAR2A, PRKAR2B,
PRKCA, PRKCB, PRKCD, PRKCE, PRKCG, PRKCH, PRKCI, PRKCQ, PRKCZ, PRKD1, PRKD3, PRKG1, PRKG2, PRP4K, PRPF19, PRPF38A, PRPF4, PSKH1, PSKH2, PSMB8, PSMD1, PSMD10, PTBP2, PTK2, PTK2B,
PTPN1, PTPN2, PUF60, PUS3, PWP1, RAB1A, RAB31, RAB5A, RAB6A, RAB6B, RAB6C, RACK1, RAD23B, RAD51, RAF1, RAP1A, RAP2A, RBBP4, RBBP7, RBL1, RBM19, RBM28, RBM34, RBM8A, RCOR1,
REPS1, RHOA, RHOT1, RIOK1, RIOK2, RIOK3, RIPK1, RIPK2, RND3, RNPS1, ROCK1, ROCK2, ROR1, ROR2, RPL13, RPL18A, RPL27A, RPL4, RPL7, RPS13, RPS15, RPS2, RPS3, RPS4X, RPS6KA1,
RPS6KA2, RPS6KA3, RPS6KA4, RPS6KA5, RPS6KA6, RPS6KB1, RPS6KC1, RPS6KL1, RPS7, RPS8, RSKR, RUVBL2, RWDD1, RYK, SCO1, SCYL1, SCYL2, SEC13, SEC31A, SEH1L, SEPTIN7, SF3B3, SGK1, SGK3, SH2D1B,
SH3GL1, SH3PXD2B, SH3RF1, SHF, SIK2, SIK3, SIN3A, SKIC8, SLC25A24, SLF1, SLK, SMU1, SNRK, SNRNP40, SNX1, SNX2, SOCS3, SPTAN1, SPTBN1, SRC, SRP9, SRPK1, SRPK2, SRPK3, SRPRB,
SRSF1, SRSF9, SSRP1, STAT3, STIP1, STK11, STK17B, STK24, STK25, STK26, STK3, STK32A, STK32B, STK32C, STK33, STK35, STK36, STK38, STK38L, STK39, STK4, STK40, STRADA, STRADB, STRAP,
STRN4, STXBP5L, STYK1, SUMO1, SUMO2, SUPT16H, SUPT6H, SYK, SYNCRIP, TAF15, TAF5, TAF5L, TAOK1, TAOK2, TAOK3, TARS1, TBC1D31, TBCK, TBK1, TBL1X, TBL1XR1, TBL1Y, TBL3, TCF7L2, TEC,
TEK, TESK2, TEX14, TGFBR1, TGFBR2, THOC3, TLK1, TLK2, TNIK, TNK2, TNKS, TNKS2, TNNI1, TNS1, TOMM34, TONSL, TOP2A, TOP2B, TP53BP2, TP53RK, TRIB1, TRIB3, TRPC1, TTBK2, TXNL1,
TYK2, TYW3, U2AF2, UACA, UBC, UBE2R2, UBE2V1, UHMK1, ULK1, ULK2, ULK3, ULK4, USP39, UTP15, UTP18, VARS1, VBP1, VCP, VPS28, VRK1, VRK3, WDFY2, WDR1, WDR11, WDR12,
WDR17, WDR18, WDR20, WDR3, WDR31, WDR33, WDR36, WDR4, WDR43, WDR46, WDR47, WDR48, WDR5, WDR53, WDR54, WDR5B, WDR7, WDR70, WDR76, WDSUB1, WIPI2, WNK3, YES1, YWHAE, ZAP70,
ZDHHC13, ZDHHC17
